Disease: gallbladder carcinoma
Species: Homo sapiens
Database: Rat Genome Database disease ontology annotations
Description: A gallbladder cancer that has material basis in abnormally proliferating cells derives from epithelial cells.
Identifier: DOID:4948
Synonyms: cancer of the gallbladder; carcinoma of gallbladder
Parent terms: is a carcinoma; is a gallbladder cancer
Child terms with annotated genes: gallbladder adenocarcinoma (4); adenosquamous gallbladder carcinoma (2)
Evidence codes: IAGP association of genotype and phenotype; IEP expression pattern; IMP mutant phenotype

Genes annotated directly (17):
- PTCH1 (patched 1): disease progression, IEP PMID:22407314
- TJP1 (tight junction protein 1): IEP PMID:19184677
- TERT (telomerase reverse transcriptase): susceptibility, IAGP PMID:29450669
- IL10 (interleukin 10): susceptibility, IAGP PMID:19065724
- ABO (ABO, alpha 1-3-N-acetylgalactosaminyltransferase and alpha 1-3-galactosyltransferase): IAGP PMID:7795450
- TYMP (thymidine phosphorylase): disease progression, IEP PMID:18946757
- RAC1 (Rac family small GTPase 1): exacerbates, IEP PMID:21853342
- GPX3 (glutathione peroxidase 3): severity, IEP PMID:24167362
- BIRC3 (baculoviral IAP repeat containing 3): exacerbates, IEP PMID:28295868
- ACTR3 (actin related protein 3): severity, IEP PMID:23320827
- UBR5 (ubiquitin protein ligase E3 component n-recognin 5): ameliorates, IMP PMID:30775814
- ANTXR1 (ANTXR cell adhesion molecule 1): severity, IEP PMID:21545221
- MIR155 (microRNA 155): disease progression, IEP PMID:26885061
- MTUS1 (microtubule associated scaffold protein 1): disease progression, IEP PMID:31882471
- CFL1 (cofilin 1): severity, IEP PMID:23320827
- TGFA (transforming growth factor alpha): IEP PMID:9542514
- CLPTM1L (CLPTM1 like): susceptibility, IAGP PMID:29450669

Further genes annotated to more specific terms (4):
ACE, IFITM1, CDK1, DDR2
